Microglial cell, Brain, Medulloblastoma
Homo sapiens, CellMarker 2.0

Cell Ontology: CL:0000129
Papers: Astrocytic trans-Differentiation Completes a Multicellular Paracrine Feedback Loop Required for Medulloblastoma Tumor Growth. Cell 2020 (PMID 31983537) | Neoplastic and immune single-cell transcriptomics define subgroup-specific intra-tumoral heterogeneity of childhood medulloblastoma. Neuro-oncology 2021 (PMID 34077540)
Tissue: Brain
Condition: Medulloblastoma

Marker genes (4):
- CX3XR1: experiment (PMID 34077540)
- P2RY12 (purinergic receptor P2Y12): experiment (PMID 31983537, 34077540)
- SALL1 (spalt like transcription factor 1): experiment (PMID 34077540)
- TMEM119 (transmembrane protein 119): experiment (PMID 34077540)
